GO term: positive regulation of cytokinesis
Species: Gallus gallus
Database: Gene Ontology annotations
Description: Any process that activates or increases the frequency, rate or extent of the division of the cytoplasm of a cell, and its separation into two daughter cells.
Identifier: GO:0032467
Synonyms: up regulation of cytokinesis; up-regulation of cytokinesis; upregulation of cytokinesis
Parent terms: is a regulation of cytokinesis; is a positive regulation of cell division; is a positive regulation of cell cycle process
Regulates: positively regulates cytokinesis
Child terms with annotated genes: positive regulation of mitotic cytokinesis (8)
Aspect: biological process
Evidence codes: IBA biological aspect of ancestor; IEA electronic annotation; ISS sequence or structural similarity

Genes annotated directly (5):
- CDC14A (cell division cycle 14A): involved in, IBA
- CDC14B (cell division cycle 14B): involved in, IBA
- CDC42 (cell division cycle 42): involved in, ISS; IEA
- CSPP1 (centrosome and spindle pole associated protein 1): involved in, IEA; IBA
- MAP10 (microtubule associated protein 10): involved in, IBA; IEA

Genes annotated directly: involved in, IEA (13):
CDC6, CIT, CUL3, CXCR5, DRD2, ECT2, GIPC1, KIF14, KIF20B, PRKCE, RACGAP1, SPAST, SSTR5

Further genes annotated to more specific terms (6):
- RAB11FIP3 (RAB11 family interacting protein 3)
- WNK1 (WNK lysine deficient protein kinase 1)
- RAB11A (RAB11A, member RAS oncogene family)
- ARF6 (ADP ribosylation factor 6)
- EXOC7 (exocyst complex component 7)
- NUP62CL (nucleoporin 62 C-terminal like)
